Phenotype: organism starvation hypersensitive
Species: Caenorhabditis elegans
Database: WormBase phenotype annotations
Description: Animals show enhanced suceptibility to deprivation of nourishment, compared to control.
Identifier: WBPhenotype:0000457
Parent terms: is a organism starvation response variant

Genes whose perturbation gives this phenotype (35):
- 21ur-15611 (ncRNA): (allele) WBPaper00035194
- 21ur-8828 (ncRNA): (allele) WBPaper00035194
- atg-18 (Autophagy-related protein 18): (allele) WBPaper00041209
- ceh-60 (Homeobox protein ceh-60): (allele) WBPaper00065275
- cep-1 (Transcription factor cep-1): (allele) WBPaper00004919
- cest-1.2 (Carboxylic ester hydrolase): (allele) WBPaper00061858
- daf-16 (Forkhead box protein O): (allele) WBPaper00048637
- daf-18 (Phosphatidylinositol 3,4,5-trisphosphate 3-phosphatase and dual-specificity protein phosphatase daf-18): (allele) WBPaper00048637
- glf-1 (Amine oxidase domain-containing protein): (allele) WBPaper00035194
- gpb-2 (Guanine nucleotide-binding protein subunit beta-2): (allele) WBPaper00027200
- hsp-4 (Endoplasmic reticulum chaperone BiP homolog;Heat shock 70 kDa protein D): (allele) WBPaper00033126
- icl-1 (Malate synthase): (allele) WBPaper00053236
- ire-1 (Serine/threonine-protein kinase;non-specific serine/threonine protein kinase): (allele) WBPaper00033126
- K08A8.4 (ncRNA): (allele) WBPaper00004381
- K08A8.8 (ncRNA): (allele) WBPaper00004381
- lgg-1 (Protein lgg-1): (RNAi) WBPaper00036347
- lgg-2 (Protein lgg;Protein lgg-2): (RNAi) WBPaper00036347
- lin-35 (Retinoblastoma-like protein homolog lin-35): (allele) WBPaper00048637
- lsm-1 (U6 snRNA-associated Sm-like protein LSm1): (allele) WBPaper00047010
- lsm-3 (U6 snRNA-associated Sm-like protein LSm3): (allele) WBPaper00047010
- mek-1 (Dual specificity mitogen-activated protein kinase kinase mek-1): (allele) WBPaper00004381
- nhr-49 (NR LBD domain-containing protein;Nuclear hormone receptor family member nhr-49): (allele) WB:WBVar00091390
- nrps-1 (Fatty acid synthase): (allele) WBPaper00049938
- pck-1 (Phosphoenolpyruvate carboxykinase): (allele) WBPaper00053236
- pks-1 (Fatty acid synthase): (allele) WBPaper00049938
- R13H8.3 (ncRNA): (allele) WBPaper00048637
- R13H8.5 (ncRNA): (allele) WBPaper00048637
- R13H8.6: (allele) WBPaper00048637
- scl-1 (SCP domain-containing protein): (RNAi) WBPaper00005759
- tps-1 (Alpha,alpha-trehalose-phosphate synthase): (allele) WBPaper00053236
- unc-51 (Serine/threonine-protein kinase unc-51): (allele) WBPaper00055078
- vit-3 (Vitellogenin-3): (RNAi) WBPaper00053407
- vit-4 (Vitellogenin-4): (RNAi) WBPaper00053407
- vit-5 (Vitellogenin-5): (RNAi) WBPaper00053407
- vrp-1 (Vitellogenin Regulating Protein): (allele) WBPaper00065275
